positive regulation of axon extension
Homo sapiens, miEAA, miRPathDB GO Biological process mature

microRNAs (6):
- hsa-miR-1-3p
- hsa-miR-125a-5p
- hsa-miR-126-3p
- hsa-miR-21-5p
- hsa-miR-222-3p
- hsa-miR-9-5p
